Organism: Canis lupus familiaris
Source: Gene Ontology annotations
Aspect: biological process
Evidence codes: IEA electronic annotation; ISS sequence or structural similarity

Genes annotated directly (2):
- HAND1 (heart and neural crest derivatives expressed 1): involved in, IEA
- HORMAD1 (HORMA domain containing 1): involved in, IEA; ISS

Further genes annotated to more specific terms (7):
- CNOT1 (CCR4-NOT transcription complex subunit 1)
- CNOT3 (CCR4-NOT transcription complex subunit 3)
- FURIN (furin, paired basic amino acid cleaving enzyme)
- HOPX (HOP homeobox)
- TFAP2C (transcription factor AP-2 gamma)
- ZP3 (zona pellucida glycoprotein 3)
- ZPR1 (ZPR1 zinc finger)

GO term: blastocyst development
The process whose specific outcome is the progression of the blastocyst over time, from its formation to the mature structure. The mammalian blastocyst is a hollow ball of cells containing two cell types, the inner cell mass and the trophectoderm. The blastula follows the morula and precedes the gastrula in the developmental sequence.
Identifier: GO:0001824
Parent terms: is a animal gross anatomical part developmental process; part of in utero embryonic development
Child terms with annotated genes: blastocyst formation (7); blastocyst growth (1)
